Organism: Xenopus laevis
Source: Alliance of Genome Resources disease annotations
Evidence codes: IEA electronic annotation

Associated genes (2):
- fshb.L (follicle stimulating hormone subunit beta L homeolog): implicated via orthology, IEA based on FSHB (Hsa)
- fshb.S (follicle stimulating hormone subunit beta S homeolog): implicated via orthology, IEA based on FSHB (Hsa)

Disease: amenorrhea
A female reproductive system disease that is characterized by the absence of menstruation.
Identifier: DOID:13938
Synonyms: absence of menstruation; amenia; postpartum amenorrhea; postpartum amenorrheas; primary amenorrhea
Parent terms: is a female reproductive system disease; is a Menstruation Disturbances
